# immunodeficiency 13

Organism: Rattus norvegicus
Source: Alliance of Genome Resources disease annotations
Evidence codes: IEA electronic annotation

A T cell deficiency characterized by decreased CD4 T-lymphocyte counts that has material basis in heterozygous mutation in the UNC119 gene on chromosome 17q11.2.

Associated genes (1):
- Unc119 (unc-119 lipid binding chaperone): implicated via orthology, IEA based on UNC119 (Hsa)

Identifier: DOID:0111987
Synonyms: IMD13
Parent terms: is a autosomal dominant disease; is a T cell deficiency
